Organism: Danio rerio
Source: Alliance of Genome Resources disease annotations
Evidence codes: IEA electronic annotation; TAS traceable author statement

Associated genes (23):
- hoxa11b (homeobox A11b): marker via orthology, IEA based on Hoxa11 (Rno)
- adamts9 (ADAM metallopeptidase with thrombospondin type 1 motif, 9): implicated, TAS (stl336) PMID:33290818; TAS (stl756) PMID:33290818; TAS (stl316) PMID:33290818
- sspo (SCO-spondin): implicated, TAS (stl300) PMID:33290818; TAS (stl297) PMID:33290818
- col1a2 (collagen, type I, alpha 2): implicated, TAS (dmh15) PMID:41331565
- ptk7a (protein tyrosine kinase 7a): implicated, TAS (hsc9) PMID:25182715; TAS (hsc9) PMID:30547092; TAS (udm400) PMID:39417583
- hoxd11a (homeobox D11a): marker via orthology, IEA based on Hoxd11 (Rno)
- slc10a7 (solute carrier family 10 member 7): implicated via orthology, IEA based on SLC10A7 (Hsa)
- tbx6 (T-box transcription factor 6): implicated, TAS (sa38869) PMID:32979261
- fbn3 (fibrillin 3): implicated via orthology, IEA based on FBN2 (Hsa)
- fgfr3 (fibroblast growth factor receptor 3): implicated via orthology, IEA based on Fgfr3 (Mmu)
- wwtr1 (WW domain containing transcription regulator 1): implicated, TAS (kg169) PMID:42207799
- elp1 (elongator acetyltransferase complex subunit 1): implicated via orthology, IEA based on ELP1 (Hsa)
- tph1a (tryptophan hydroxylase 1 (tryptophan 5-monooxygenase) a): implicated via orthology, IEA based on TPH1 (Hsa)
- rin2b (Ras and Rab interactor 2b): implicated via orthology, IEA based on RIN2 (Hsa)
- fbn1 (fibrillin 1): implicated via orthology, IEA based on FBN1 (Hsa)
- rin2a (Ras and Rab interactor 2a): implicated via orthology, IEA based on RIN2 (Hsa)
- hoxd10a (homeobox D10a): marker via orthology, IEA based on Hoxd10 (Rno)
- tph1b (tryptophan hydroxylase 1b): implicated via orthology, IEA based on TPH1 (Hsa)
- hoxa11a (homeobox A11a): marker via orthology, IEA based on Hoxa11 (Rno)
- hoxc10a (homeobox C10a): marker via orthology, IEA based on Hoxc10 (Rno)
- fbn2 (fibrillin 2): implicated via orthology, IEA based on FBN2 (Hsa)
- inppl1a (inositol polyphosphate phosphatase like 1a): implicated, TAS (stl445) PMID:40209709
- yap1 (Yes1 associated transcriptional regulator): implicated, TAS (kg151) PMID:42207799

Further genes annotated to more specific terms (27):
adgrg6, dhrs3a, dhrs3b, dnaaf1, dnah10, dpy19l1l, fkbp14, flnba, flnbb, katnb1, kif6, kif7, mbtps1, odad3, pax7a, pax7b, ppp2r3b, prmt5, ptpn11a, runx3, selenon, slc39a8, slc6a9, smyhc1, trpv4,
uts2r3, zmynd10

Disease: scoliosis
A bone structure disease characterized by an appreciable lateral deviation in the normally straight vertical line of the spine.
Identifier: DOID:0060249
Synonyms: scolioses
Parent terms: is a bone structure disease; is a Spinal Curvatures
Child terms with annotated genes: idiopathic scoliosis (19); craniosynostosis-scoliosis syndrome (2); congenital myopathy 19 (2); spondylocarpotarsal synostosis syndrome (3); rigid spine muscular dystrophy 1 (1); parastremmatic dwarfism (1); Kyphoscoliosis (1)
